# VSX2 (visual system homeobox 2)

Organism: Homo sapiens
Source: ChEA3 tissue library, adipose
Content: genes co-expressed with the factor in samples of this tissue

Co-expressed genes (300):
OR7E161P OR2J4P FANCD2OS RP11-146P2.1 RAX MTATP6P3 OR4D10 TGM7 H1-8 PRAMEF25 ATP5PDP1 MTCO3P4 RP11-483E23.2 MTND4P5 CTB-23I7.3 RP4-592A1.2 OR6R1P RPL5P14 OR5D17P POM121L8P OR1B1 RP11-597K23.1 KCNH6 WASF1P1 SOX3
NBPF21P OR6B2 MPL REXO1L6P MTCYBP13 CCER1 RP11-583F24.3 ST8SIA3 HTR4 MTCO3P43 RP11-692E14.1 OR2L6P OLIG3 OPN1MW3 RPL5P28 USP17L23 SPATA31A7 OR5P4P SRRM1P3 OR2G1P RP1-272E8.2 DNAJA1P4 KRTAP9-6 OR7E109P OR1M1
ANKRD34C RP11-25D10.2 PRR30 KRT9 NLRP5 TLX1 GS1-257G1.1 AC009310.1 RP11-313I2.7 SPMIP8 OR6D1P TCHHL1 MTND4P2 SMR3A SPANXN1 GGT2P OR6P1 KLF2P2 RP11-505K1.1 DIPK1C SPDYE21 SLC22A11 GOLGA6L7 PRAMEF18 OR7E23P
DPYSL5 GOLGA8IP AC003958.6 CDHR4 PRR20C EEF1GP6 ERVW-2 AC018865.5 SULT2A1 RP1-253B10.1 AC139712.2 NR1I3 OPN1LW RP11-159H10.1 RP11-624J6.2 OR11I1P SPMIP5 CNN2P7 IGHV3-16 MTCO1P25 KRT42P MAST1 MUC17 KIR3DL3 OR1D2
RP11-572H4.1 SPATA31D4 PAEP ZNF859P OR2AF1P AK6P1 CT45A2 HNRNPDP1 RHBG MTATP6P4 AC111200.2 RP11-417J1.3 CH17-296N19.1 MTND5P21 VAX1 KRT90P TBX10 ADAM3A AC009299.4 OR1I1 UBE2DNL LRRK1 KRT8P22 IGLV3-16 OR5B21
NAT16 USP17L20 CALN1 AK6P2 PNPLA1 RP11-566K19.12 OR1D4 MTCYBP20 EIF4A1P8 KNOP1P5 KIR3DL2 SSX4 SSX4B AC026369.1 LBX1 ABHD12B OR11H13P SLC5A5 TPM3P2 ZNF620 AL354828.2 VN1R33P ORC6 SCN2B PRAMEF10
POU5F1 BCL9P1 HTR1E AP005901.1 IL40 AL356289.1 NPBWR2 PABIR3 NPAP1P6 SCGB3A2 ARHGAP42P4 FRMPD2 OPRPN OR1L8 TMEM95 MTCO3P13 GS1-388B5.1 OR10S1 C2CD3 ANP32D MPIG6B PHF21B IQCF1 OR1P1 AC104978.1
ZDHHC14 RP11-793H4.1 SSX5 GOLGA8F HMGB1P39 CALB1 RP11-432M8.5 ZNF556 ZNF716 SLC29A4P1 RP11-554D14.1 RPL17P17 MTND1P3 TTLL2 TEX13D ITIH6 SFTPB OR2AT4 EIF2AP4 RP11-1379J22.7 GABRP MTND5P9 LMX1B RP11-125H8.1 AC130464.1
PRR23B RP11-6B19.3 DNAH2 CA5A REXO1L1P OR10H4 MAS1 MROH3P AL354828.1 CHRNB4 DCAF8L1 GAPDHP56 PTGES3L KRTAP10-5 MTND6P19 MUC12 AGBL4 CYP2B6 RP11-368M16.6 TERB1 MTCO1P49 MUC7 HHLA1 POU2AF1 PCDH11X
GABRB2 OR2B2 UPB1 PROM2 GABRQ PCDH11Y PIPOX NCAN RP1-172B20.6 C13orf42 SLCO5A1 NADSYN1 TFAP2D RP11-167P22.5 RP11-463C8.5 CSNK1A1P3 HYDIN CLDN19 ZNF402P DNM1P34 GNG4 DMBX1 ATXN3 MTCO3P18 TPRX1
FSHR RNASE11 GAB4 DUOX2 PRR20A PRR20B PRR20D PRR20E RP1L1 AC110926.4 C4orf36 FUT6 SMR3B MTND2P9 RP5-859M6.1 DAND5 HNRNPA1P6 SLC26A8 OR9Q2 HRG RP11-638I8.1 RP11-497J7.4 MROH7 FAM180B AMHR2
MTCYBP12 MTCYBP23 E2F3P2 TNFRSF13B MTND6P9 RP11-1023L17.2 ADGRG4 MTND5P12 P2RX5-TAX1BP3 SLC44A3-AS1 RP5-1000K24.2 RP11-331G2.6 RP11-240B13.2 SH2D3A KRT16P1 C1orf94 MYO1A MYOZ3 SLC13A5 ELOCP33 HOPX RP11-144M17.1 CASP16P BNIP3P37 SVOP
